Organism: Rattus norvegicus
Source: Gene Ontology annotations
Aspect: molecular function
Evidence codes: IEA electronic annotation

Genes annotated directly (1):
- Hsd17b4 (hydroxysteroid (17-beta) dehydrogenase 4): enables, IEA

GO term: 3alpha,7alpha,12alpha-trihydroxy-5beta-cholest-24-enoyl-CoA hydratase activity
Catalysis of the reaction: (24R,25R)-3alpha,7alpha,12alpha,24-tetrahydroxy-5beta-cholestanoyl-CoA = (24E)-3alpha,7alpha,12alpha-trihydroxy-5beta-cholest-24-enoyl-CoA + H2O.
Identifier: GO:0033989
Parent terms: is a hydro-lyase activity
